efavirenz
Homo sapiens, DSigDB

Evidence: approved drug, ChEMBL activity

Targets (6):
- ABCB1 (ATP binding cassette subfamily B member 1)
- ABCC1 (ATP binding cassette subfamily C member 1 (ABCC1 blood group))
- ABCC2 (ATP binding cassette subfamily C member 2)
- ABCC3 (ATP binding cassette subfamily C member 3)
- ABCG2 (ATP binding cassette subfamily G member 2 (JR blood group))
- NPSR1 (neuropeptide S receptor 1): Potency 10000.0 nM
